Organism: Homo sapiens
Source: ChEA3 tissue library, innate immunity
Content: genes co-expressed with the factor in samples of this tissue

Co-expressed genes (300):
ZNF423, CACNG4, FMN2, GRIK5, DPYSL5, SALL2, CLIP3, SV2A, SGCE, CRMP1, DAB2IP, LRRC4B, NFASC, JAM2, MEX3A, POU3F3, ZNF853, CORO2B, ZIC4, PAM, ADGRB2, EFNB3, BOC, ARHGEF25, NLGN2,
RAB6B, DCLK2, B4GALNT4, JPH4, PCDHGB6, IGDCC4, APLP1, CPE, NKAIN1, ST8SIA2, B3GAT1, SEMA6A, ZIC1, MN1, SBK1, CTXN1, SYT11, GRIA1, FEZ1, NLGN3, DPYSL4, CACNG7, SLC22A17, STMN3, FAM171A1,
DDAH1, RGMB, CACHD1, SOX2, NR2F2, DZIP1, TCAF1, FHOD3, AUTS2, PNMA8A, CDH13, GPM6A, SLAIN1, NCAM2, TSPAN11, ADGRL2, KCNQ2, RBFOX2, MLLT11, NFATC4, NAP1L3, DPP10, LRRN1, CHN1, RFX4,
SRGAP3, IL17RD, RND2, BCHE, NDRG4, ANK2, ATP1A3, MAGED4, GNAO1, NMNAT2, MOXD1, NCAN, PGAP4, SEPTIN3, TUSC3, CRB2, NPAS3, SNCAIP, ATCAY, CNTFR, PALM, LYPD1, DLG5, KIF3C, MID1,
PTPRD, NSG2, VANGL2, MAP6, ZNF521, TUBB2B, CASTOR3P, TENM2, SEMA5B, MAGED4B, TFAP2B, SHC3, DBN1, DAB1, TMEM132C, FGF11, TSPAN5, SYT13, SGCB, KIF26B, KIAA1549L, MCF2L, B4GAT1, NRXN2, SNAP91,
ABCA3, PIP4K2B, GOLGA2P7, AGAP1, MAPK10, CACNA1C, LMX1B, DPYSL3, BCL9, ZNF536, PRR36, CTNND2, MAGI1, SERTAD4, CDH2, ZNF532, SEMA6D, PAX3, NOVA1, NLGN4X, TMEM108, NYAP1, PODXL2, NOVA2, MAPT,
PDZRN3, GPRASP2, NRCAM, APC2, ROBO1, NEO1, CDH4, MAPK8IP1, DNALI1, KIAA1549, KIF1A, CCDC184, MAP9, GYG2, SLC35F1, PCDHB2, ADCYAP1, APBA2, POU3F2, SOBP, MEGF8, CADM4, NUDT11, MORN4, MYH10,
PDZD4, DNER, LLGL1, ABI2, EFNB2, KIF5A, KLHDC8A, NTM, GRIA3, ELMOD1, LRRN3, TUB, SCHIP1, TMEM59L, PTPRF, LMTK3, ADGRB3, L1CAM, IRX2, LDB2, RGS8, DCHS1, ARHGAP21, FIBIN, NREP,
UBE2QL1, SMARCA1, MEGF10, RCOR2, DISP3, ZEB1, TJP1, VAT1L, DDR1, ST8SIA1, SDK1, CNN3, PFN2, FRRS1L, FAM171B, SLC10A4, GLI3, RGMA, PROM1, CALB2, BRSK2, FHL1, BRSK1, SOX9, FABP7,
TRIM67, ISLR2, PCDH10, GDPD2, PSD2, PXDNL, MAGED1, SPTBN1, PJA1, ANTXR1, MLC1, MPP2, USP22, GPM6B, TMEM178A, PARD3B, SORBS1, ABAT, DACH1, ARHGAP35, PCGF2, FNBP1L, NDFIP1, DLG3, CAP2,
STMN2, EBF2, CPLX2, ZIC2, PNMA2, WASF3, PLXNA2, PCSK1N, SIX2, OLFM1, C14orf132, GNG2, NCKAP1, CNIH2, FBXL7, FGFR1, NETO2, CD24, PTPRN2, ITGB4, NGRN, DCLK1, ARK2C, CELSR2, GPR161,
CTNNA2, JAM3, TMEM35A, SCN3B, TAGLN3, KIAA0408, RAB3A, CASK, TSPAN6, WNT3, SCD5, POU3F4, ATAT1, IFT140, EN1, PKIA, SOX1, AQP4, CACNA2D1, BSN, CBX1, DAG1, SLC17A6, CHL1, CLSTN1

Transcription factor: NFIX (nuclear factor I X)
